Cell type: Immature neurons, Brain
Species: Homo sapiens
Database: ScType database
Tissue: Brain

Expressed markers (6):
- DCX (doublecortin)
- NCAM1 (neural cell adhesion molecule 1)
- NEUROD1 (neuronal differentiation 1)
- STMN1 (stathmin 1)
- TBR1 (T-box brain transcription factor 1)
- TUBB3 (tubulin beta 3 class III)
